Relations of Homo sapiens YWHAE in curated interaction databases, through Pathway Commons (part 1 of 2)

YWHAE interacts with AAK1 (IntAct/BioGRID) [PMID 36931259]; AAR2 (BioGRID) [PMID 28515276]; AARS2 (BioGRID) [PMID 31536960]; AASS (IntAct/BioGRID) [PMID 36931259]; ABI1 (IntAct/BioGRID) [PMID 36931259]; ABI2 (BioGRID) [PMID 35271311]; ABL1 (IntAct/BioGRID/HPRD) [PMID 15696159, 16888623, 25852190, 35271311, 36931259]; ABL2 (IntAct/BioGRID) [PMID 36931259]; ABLIM1 (IntAct/BioGRID) [PMID 17979178, 35271311, 36931259]; ABTB2 (IntAct) [PMID 36931259]; ACAP2 (BioGRID) [PMID 23472066]; ACAT2 (BioGRID) [PMID 26344197]; ACD (IntAct/BioGRID) [PMID 21044950]; ACE2 (BioGRID) [PMID 36057605, 36584595]; ACTA2 (BioGRID) [PMID 22939629]; ACTB (BioGRID) [PMID 35271311, 35831314]; ACTC1 (BioGRID) [PMID 30890647]; ACTN4 (BioGRID) [PMID 23472066]; ACTR2 (BioGRID) [PMID 35271311]; ACTR6 (BioGRID) [PMID 26344197]; ADAM22 (IntAct) [PMID 16868027]; ADH1B (BioGRID) [PMID 20462248]; ADH4 (BioGRID) [PMID 20462248]; ADRM1 (IntAct) [PMID 16990800]; AFAP1L1 (BioGRID) [PMID 33961781].
YWHAE interacts with AFDN (IntAct/BioGRID) [PMID 17979178, 35271311, 36931259]; AGAP1 (BioGRID) [PMID 35271311]; AGAP3 (IntAct/BioGRID) [PMID 36931259]; AGR2 (BioGRID) [PMID 30575818, 31436131]; AGRN (BioGRID) [PMID 29872149]; AGXT (BioGRID) [PMID 20462248]; AHCY (IntAct) [PMID 28877994]; AIMP2 (BioGRID) [PMID 35546148]; AKAP11 (IntAct/BioGRID) [PMID 36931259]; AKAP13 (IntAct/BioGRID/HPRD) [PMID 15229649, 35271311, 36931259]; AKAP8 (IntAct/BioGRID) [PMID 36931259]; AKAP9 (BioGRID) [PMID 30217970]; AKT1 (BioGRID) [PMID 16027165]; AKT1S1 (BioGRID) [PMID 35271311]; ALDH1B1 (BioGRID) [PMID 31536960]; ALDH2 (BioGRID) [PMID 31536960]; ALDH7A1 (BioGRID) [PMID 22863883]; ALPK1 (IntAct) [PMID 36931259]; ALS2 (IntAct/BioGRID) [PMID 35271311, 36931259]; AMOT (DIP) [PMID 25751139]; AMOTL1 (DIP/BioGRID) [PMID 25751139, 35271311]; AMOTL2 (DIP/BioGRID) [PMID 25751139, 35271311]; AMPD2 (IntAct/BioGRID) [PMID 36931259]; ANKHD1 (IntAct/BioGRID) [PMID 20936779]; ANKRD17 (IntAct/BioGRID) [PMID 36931259].
YWHAE interacts with ANKRD26 (IntAct/BioGRID) [PMID 36931259]; ANKRD27 (BioGRID) [PMID 35271311]; ANKRD34A (BioGRID) [PMID 35271311]; ANKRD55 (BioGRID) [PMID 31620119, 33961781]; ANKS1A (IntAct/BioGRID) [PMID 35271311, 36931259]; ANKZF1 (BioGRID) [PMID 16260042]; APAF1 (IntAct) [PMID 22246185]; APC (BioGRID) [PMID 35271311]; API5 (BioGRID) [PMID 27684187, 35831314]; APOA1 (BIND) [PMID 15494311]; APPL1 (BioGRID) [PMID 35271311]; APPL2 (IntAct/BioGRID) [PMID 30021884]; ARAF (IntAct/BioGRID) [PMID 17979178, 19608861, 20936779, 25852190, 29777862, 32707033 and 2 more]; ARAP2 (IntAct/BioGRID) [PMID 36931259]; ARHGAP19 (IntAct/BioGRID) [PMID 36931259]; ARHGAP21 (IntAct/BioGRID) [PMID 35271311, 36931259]; ARHGAP32 (IntAct/BioGRID) [PMID 35271311, 36931259]; ARHGAP45 (BioGRID) [PMID 19608861]; ARHGEF16 (IntAct/BioGRID) [PMID 36931259]; ARHGEF19 (IntAct/BioGRID) [PMID 31980649]; ARHGEF2 (IntAct/BioGRID) [PMID 35271311, 36931259]; ARHGEF28 (IntAct/BioGRID/HPRD) [PMID 11533041, 36931259]; ARHGEF4 (IntAct/BioGRID) [PMID 33961781, 36931259]; ARHGEF5 (IntAct/BioGRID) [PMID 36931259]; ARHGEF7 (BioGRID) [PMID 35271311].
YWHAE interacts with ARID3B (BioGRID) [PMID 35271311]; ARL1 (BioGRID) [PMID 35271311]; ARL14EP (BioGRID) [PMID 35271311]; ARL2 (BioGRID) [PMID 35271311]; ARL2BP (BioGRID) [PMID 35271311]; ARL3 (BioGRID) [PMID 35271311]; ARL6IP5 (BioGRID) [PMID 35271311]; ARL6IP6 (BioGRID) [PMID 35271311]; ARL8A (BioGRID) [PMID 35271311]; ARL8B (BioGRID) [PMID 35271311]; ARPC3 (BioGRID) [PMID 35271311]; ARRB1 (IntAct/BioGRID) [PMID 17620599]; ARRB2 (IntAct/BioGRID) [PMID 17620599]; ASNS (BioGRID) [PMID 22863883]; ASXL2 (BioGRID) [PMID 36180891]; ATAT1 (IntAct) [PMID 36931259]; ATG101 (BioGRID) [PMID 35271311]; ATG16L1 (BioGRID) [PMID 30196744, 37689310]; ATIC (BioGRID) [PMID 22863883, 26344197, 31536960]; ATM (BIND) [PMID 15494311]; ATP1A1 (BioGRID) [PMID 35681168]; ATP2B1 (IntAct) [PMID 18029012]; ATP2B2 (IntAct) [PMID 16126729]; ATP2B3 (IntAct) [PMID 18029012]; ATP2B4 (IntAct) [PMID 16126729].
YWHAE interacts with ATP5F1A (BioGRID) [PMID 20462248]; ATP5F1B (BioGRID) [PMID 20462248]; ATP6V0B (BioGRID) [PMID 16260042]; ATXN1 (IntAct/BioGRID/HPRD) [PMID 12757707, 23275563, 25959826, 32814053, 35271311, 36931259]; ATXN2L (IntAct/BioGRID) [PMID 36931259]; ATXN3 (BioGRID) [PMID 30455355]; AURKB (BioGRID) [PMID 36736316]; BAD (IntAct/BioGRID/HPRD) [PMID 9369453, 11697890, 17979178, 20936779, 21988832, 31980649 and 2 more]; BAG3 (BioGRID) [PMID 23824909]; BAIAP2 (IntAct/BioGRID/HPRD) [PMID 14970201, 17979178, 35271311, 36931259]; BAIAP2L1 (BioGRID) [PMID 35271311]; BAP1 (BioGRID) [PMID 29686263, 35446349]; BCAR1 (IntAct/BioGRID) [PMID 17979178, 28007913, 35271311]; BCCIP (BioGRID) [PMID 35831314]; BCR (IntAct/BioGRID/HPRD) [PMID 16045749, 35271311, 36736316, 36931259]; BEX3 (BioGRID/HPRD) [PMID 11278287]; BIRC2 (BIND) [PMID 15494311]; BIRC3 (BIND/BioGRID) [PMID 15494311, 30948266]; BLTP3B (BioGRID) [PMID 35271311]; BMI1 (IntAct/BioGRID) [PMID 34316702]; BMPR2 (IntAct) [PMID 36931259]; BMX (IntAct) [PMID 36931259]; BNIP5 (BioGRID) [PMID 33961781]; BORCS5 (IntAct/BioGRID) [PMID 36931259]; BRAF (IntAct/BioGRID) [PMID 17979178, 27034005, 27684187, 28514442, 31980649, 32707033 and 3 more].
YWHAE interacts with BRCA1 (BioGRID) [PMID 26831064]; BRD1 (IntAct/BioGRID) [PMID 24981860, 27142060, 31753913, 36931259]; BRD4 (BioGRID) [PMID 19766566, 30554943]; BRMS1 (BioGRID) [PMID 26980766]; BRSK2 (IntAct) [PMID 36931259]; BTF3 (BioGRID) [PMID 23472066, 33644029]; BTRC (BioGRID) [PMID 25900982]; BUB1B (IntAct) [PMID 36931259]; C1QBP (IntAct/BioGRID) [PMID 17979178, 19608861, 26184334, 35831314]; C2orf49 (BioGRID) [PMID 35271311]; C6orf132 (IntAct/BioGRID) [PMID 36931259]; CAD (BioGRID) [PMID 23472066, 35271311]; CALD1 (BioGRID) [PMID 23472066]; CALM1 (BioGRID/HPRD) [PMID 10088721, 35271311]; CALM2 (BioGRID/HPRD) [PMID 10088721, 35271311]; CALM3 (BioGRID/HPRD) [PMID 10088721, 35271311]; CALR (BioGRID) [PMID 26344197]; CAMK2A (IntAct) [PMID 36931259]; CAMK2D (IntAct) [PMID 36931259]; CAMK2G (BioGRID) [PMID 35271311]; CAMKK1 (IntAct/BioGRID) [PMID 32707033, 36931259]; CAMSAP1 (IntAct/BioGRID) [PMID 36931259]; CAMSAP2 (IntAct/BioGRID) [PMID 35271311, 36931259]; CAMSAP3 (IntAct/BioGRID) [PMID 31980649, 35271311, 36931259]; CAND1 (BioGRID) [PMID 23472066].
YWHAE interacts with CAP2 (IntAct/BioGRID) [PMID 20936779]; CAPN2 (BioGRID) [PMID 22863883]; CAPNS1 (BioGRID) [PMID 22863883, 31536960]; CAPZB (BioGRID) [PMID 35271311]; CARMIL2 (IntAct/BioGRID) [PMID 36931259]; CASK (BioGRID) [PMID 30217970]; CASP3 (IntAct/HPRD) [PMID 12657644]; CAVIN1 (BioGRID) [PMID 35831314]; CBARP (IntAct/BioGRID) [PMID 33961781, 36931259]; CBL (IntAct/BioGRID) [PMID 11697890, 25036637, 35271311, 36470425, 36931259]; CBX3 (BioGRID) [PMID 22939629, 35831314]; CBX4 (IntAct/BioGRID) [PMID 21282530, 36931259]; CBY1 (IntAct/BioGRID) [PMID 18573912, 27173435, 35271311]; CCAR2 (BioGRID) [PMID 32152128]; CCDC125 (IntAct/BioGRID) [PMID 32296183]; CCDC18 (IntAct/BioGRID) [PMID 36931259]; CCDC6 (IntAct/BioGRID) [PMID 36931259]; CCDC61 (IntAct) [PMID 31789463]; CCDC8 (BioGRID) [PMID 24711643]; CCDC85C (IntAct/DIP/BioGRID) [PMID 25751139, 36931259]; CCDC88A (IntAct/BioGRID) [PMID 26496610, 35271311, 36931259]; CCDC88C (IntAct/BioGRID) [PMID 36931259]; CCND1 (BIND) [PMID 15494311]; CCNF (BioGRID) [PMID 33729478, 36114006]; CCNY (IntAct/BioGRID) [PMID 31980649, 35271311].
YWHAE interacts with CCNYL1 (BioGRID) [PMID 35271311]; CCR9 (IntAct/BioGRID) [PMID 28298427]; CCSER1 (IntAct/BioGRID) [PMID 36931259]; CCSER2 (IntAct/BioGRID) [PMID 36931259]; CD274 (BioGRID) [PMID 36376293]; CD28 (BioGRID) [PMID 33961781]; CD74 (IntAct/BioGRID) [PMID 30833792]; CD82 (BIND) [PMID 15494311]; CDC14A (IntAct/BioGRID) [PMID 36931259]; CDC25A (BIND/IntAct/DIP/BioGRID/HPRD) [PMID 7644510, 14559997, 28675297, 30468767, 35271311]; CDC25B (BIND/IntAct/DIP/BioGRID/HPRD) [PMID 7644510, 10713667, 12871587, 15173315, 27432908, 27880917 and 3 more]; CDC25C (IntAct/BioGRID) [PMID 10330186, 10681541, 15791647, 19331823, 27880917, 28094252 and 3 more]; CDC37 (BioGRID) [PMID 20462248, 35831314]; CDC42 (BioGRID) [PMID 31871319]; CDC42BPA (IntAct/BioGRID) [PMID 35271311, 36931259]; CDC42EP1 (IntAct/BioGRID) [PMID 36931259]; CDC5L (IntAct/BioGRID) [PMID 20467437]; CDC73 (BioGRID) [PMID 27462432]; CDH1 (BioGRID) [PMID 25468996]; CDK11A (IntAct/BioGRID) [PMID 31980649]; CDK11B (BIND/IntAct/BioGRID/HPRD) [PMID 15883043, 31980649]; CDK12 (IntAct/BioGRID) [PMID 31980649]; CDK13 (BioGRID) [PMID 35271311]; CDK14 (IntAct/BioGRID/HPRD) [PMID 16775625, 36931259]; CDK16 (IntAct/BioGRID/HPRD) [PMID 12154078, 25852190, 32707033, 35271311, 36931259].
YWHAE interacts with CDK17 (IntAct/BioGRID) [PMID 35271311, 36931259]; CDK18 (IntAct/BioGRID) [PMID 17979178, 35271311, 36931259]; CDK2 (BioGRID) [PMID 21319273]; CDK3 (IntAct/BioGRID) [PMID 36736316, 36931259]; CDK7 (BioGRID) [PMID 36042349]; CDKN1B (IntAct/BioGRID/HPRD) [PMID 12042314, 15057270]; CDKN2A (IntAct/BioGRID) [PMID 23472066, 36931259]; CDR2 (BioGRID) [PMID 35271311]; CDR2L (IntAct/BioGRID) [PMID 33961781, 36931259]; CENPE (BioGRID) [PMID 26344197]; CENPJ (IntAct/BioGRID) [PMID 26638075, 35271311]; CEP112 (IntAct/BioGRID) [PMID 36931259]; CEP131 (IntAct/BioGRID) [PMID 26616734, 36931259]; CEP170 (IntAct/BioGRID) [PMID 27173435, 35271311, 36931259]; CEP170B (IntAct/BioGRID) [PMID 35271311, 36931259]; CEP250 (BioGRID) [PMID 17979178]; CEP55 (BioGRID) [PMID 35271311]; CEP57 (BioGRID) [PMID 23443559]; CEP85L (IntAct/BioGRID) [PMID 35271311, 36931259]; CEP89 (IntAct/BioGRID) [PMID 31980649, 36931259]; CEP95 (IntAct/BioGRID) [PMID 20936779, 35271311, 36931259]; CFAP410 (BioGRID) [PMID 35271311]; CFAP43 (BioGRID) [PMID 20462248]; CFTR (IntAct/BioGRID) [PMID 26618866, 29924966, 36012204]; CGN (IntAct/BioGRID) [PMID 17979178, 28514442, 33961781, 35271311, 36931259].
YWHAE interacts with CGNL1 (IntAct/BioGRID) [PMID 20936779, 36931259]; CHAF1A (IntAct/BioGRID) [PMID 20936779, 31980649, 35271311]; CHAF1B (IntAct/BioGRID) [PMID 31980649, 35271311]; CHMP4C (BioGRID) [PMID 31586073]; CHST11 (BioGRID) [PMID 16260042]; CIC (IntAct/BioGRID) [PMID 29844126, 36931259]; CIMIP4 (BioGRID) [PMID 26186194]; CKAP5 (BioGRID) [PMID 35831314]; CKB (BioGRID) [PMID 35831314]; CLASP1 (IntAct/BioGRID) [PMID 17979178, 35271311, 36931259]; CLASP2 (IntAct/BioGRID) [PMID 17979178, 35271311, 36931259]; CLIC4 (BioGRID) [PMID 22761775]; CLIP1 (BioGRID) [PMID 35271311]; CLK3 (IntAct) [PMID 36931259]; CLNS1A (BioGRID) [PMID 20462248]; CNKSR3 (IntAct/BioGRID) [PMID 36931259]; CNOT4 (IntAct/BioGRID) [PMID 36931259]; CNTLN (BioGRID) [PMID 35271311]; COBLL1 (IntAct/BioGRID) [PMID 35271311, 36931259]; COPA (BioGRID) [PMID 23472066]; COPE (BioGRID) [PMID 27684187]; COQ9 (BioGRID) [PMID 31536960]; COX15 (IntAct/BioGRID) [PMID 29128334]; CRACD (BioGRID) [PMID 33961781]; CRB1 (IntAct) [PMID 26184334].
YWHAE interacts with CRTC1 (IntAct/BioGRID) [PMID 17979178, 35271311, 36931259]; CRTC2 (IntAct/BioGRID) [PMID 28514442, 35271311, 36931259]; CRTC3 (IntAct/BioGRID) [PMID 35271311, 36931259]; CRY1 (BioGRID) [PMID 25756610]; CRY2 (BioGRID) [PMID 25756610]; CSAG1 (IntAct) [PMID 32761762]; CSAG2 (IntAct) [PMID 32761762]; CSAG3 (IntAct) [PMID 32761762]; CSK (IntAct/BioGRID) [PMID 31980649]; CSNK1A1 (BioGRID) [PMID 17979178]; CSNK1D (IntAct) [PMID 36931259]; CSNK1E (IntAct/BioGRID) [PMID 36931259]; CSNK2A2 (BioGRID) [PMID 35271311]; CSTF3 (BIND) [PMID 15494311]; CTNNB1 (BioGRID) [PMID 27684187]; CTSD (BIND) [PMID 15494311]; CTTN (IntAct) [PMID 28877994]; CUL1 (IntAct/BioGRID) [PMID 21145461]; CUL3 (IntAct/BioGRID) [PMID 21145461, 35563538]; CUL7 (BioGRID) [PMID 24711643]; CWF19L1 (BioGRID) [PMID 35271311]; CYLD (IntAct/BioGRID) [PMID 27591049, 35271311, 36931259]; CYSLTR2 (IntAct/BioGRID) [PMID 28298427]; DAB2IP (IntAct/BioGRID) [PMID 31980649, 35271311]; DACT1 (IntAct) [PMID 21262972].
YWHAE interacts with DAPK2 (IntAct) [PMID 36931259]; DAPK3 (IntAct/BioGRID) [PMID 36931259]; DCAF1 (BioGRID) [PMID 23472066]; DCAF7 (IntAct/BioGRID) [PMID 17979178, 27173435]; DCLK1 (IntAct/BioGRID) [PMID 36931259]; DCLK2 (IntAct/BioGRID) [PMID 32707033, 36931259]; DCP1A (IntAct/BioGRID) [PMID 35271311, 36931259]; DCP1B (BioGRID) [PMID 35271311]; DCTN1 (BioGRID) [PMID 35271311]; DCUN1D1 (IntAct/BioGRID) [PMID 21145461]; DDA1 (BioGRID) [PMID 37689310]; DDB1 (BioGRID) [PMID 23472066]; DDB2 (BIND) [PMID 15494311]; DDRGK1 (BioGRID) [PMID 32807901]; DDX21 (BioGRID) [PMID 20462248]; DDX24 (BioGRID) [PMID 35864588]; DDX39A (BioGRID) [PMID 35831314]; DDX54 (BioGRID) [PMID 16260042]; DDX6 (IntAct/BioGRID) [PMID 23472066, 26184334, 35271311]; DENND1A (IntAct/BioGRID) [PMID 35271311, 36931259]; DENND1B (IntAct/BioGRID) [PMID 36931259]; DENND2B (IntAct/BioGRID) [PMID 35271311, 36931259]; DENND4A (IntAct/BioGRID) [PMID 17979178, 19608861, 35271311, 36931259]; DENND4C (IntAct/BioGRID) [PMID 31980649, 35271311, 36931259]; DEPDC1B (BioGRID) [PMID 35271311].
YWHAE interacts with DEPDC5 (BioGRID) [PMID 35271311]; DHPS (BIND) [PMID 7644510]; DHX9 (BioGRID) [PMID 23472066]; DIABLO (BioGRID) [PMID 31536960]; DIAPH1 (BIND) [PMID 15883043]; DISC1 (IntAct/BioGRID) [PMID 17043677, 29961565, 31413325]; DLD (IntAct/BioGRID) [PMID 29128334]; DLG2 (BIND) [PMID 15494311]; DLG5 (BioGRID) [PMID 35271311]; DLST (IntAct/BioGRID) [PMID 29128334]; DMTN (IntAct/BioGRID) [PMID 26186194, 28514442, 33961781, 36931259]; DMWD (BioGRID) [PMID 35271311]; DNAJA1 (BioGRID) [PMID 20462248]; DNAJB1 (IntAct) [PMID 36931259]; DNM1L (IntAct/BioGRID) [PMID 29128334, 36931259]; DNMBP (IntAct/BioGRID) [PMID 36931259]; DNMT1 (IntAct/BioGRID) [PMID 31980649]; DOCK11 (BioGRID) [PMID 35271311]; DOCK7 (IntAct/BioGRID) [PMID 35271311, 36931259]; DOCK9 (BioGRID) [PMID 35271311]; DOK3 (BioGRID) [PMID 19608861]; DOT1L (BioGRID) [PMID 35850772]; DPP8 (IntAct/BioGRID) [PMID 36931259]; DSC2 (IntAct/BioGRID) [PMID 36931259]; DST (IntAct/BioGRID) [PMID 36931259].
YWHAE interacts with DSTYK (IntAct) [PMID 36931259]; DTL (IntAct/BioGRID) [PMID 25154416, 36931259]; DUSP16 (BioGRID) [PMID 28675297, 35271311]; DVL2 (BioGRID) [PMID 36398662]; DYNC1H1 (BioGRID) [PMID 35271311]; DYNC1I2 (BioGRID) [PMID 35271311]; DYNC1LI1 (BioGRID) [PMID 35271311]; DYNLT1 (BioGRID) [PMID 35271311]; DYRK1A (IntAct/BioGRID/HPRD) [PMID 15369779, 30773093, 36931259]; DYRK1B (IntAct) [PMID 36931259]; DYRK2 (IntAct) [PMID 36931259]; DYRK4 (IntAct) [PMID 36931259]; E2F1 (BIND) [PMID 12629508]; E2F8 (IntAct/BioGRID) [PMID 36931259]; ECH1 (BioGRID) [PMID 31536960]; EDC3 (IntAct/BioGRID) [PMID 29395067, 35271311, 36931259]; EEF1A2 (BioGRID) [PMID 20462248]; EEF1G (BioGRID) [PMID 20462248]; EFCAB7 (BioGRID) [PMID 35271311]; EFHD2 (BioGRID) [PMID 23472066]; EFTUD2 (BioGRID) [PMID 28515276]; EGFR (IntAct) [PMID 15657067]; EGLN3 (BioGRID) [PMID 26972000]; EHD1 (BIND) [PMID 15494311]; EIF2B1 (BioGRID) [PMID 23472066].
YWHAE interacts with EIF3A (BioGRID) [PMID 23472066]; EIF3E (BioGRID) [PMID 20462248]; EIF3I (IntAct/BioGRID) [PMID 36931259]; EIF4A3 (BioGRID) [PMID 23472066]; EIF4B (IntAct/BioGRID) [PMID 20462248, 36931259]; EIF4E2 (BioGRID) [PMID 17979178, 35271311]; EIF5 (IntAct/BioGRID) [PMID 22863883, 23472066, 36931259]; ELOA (BioGRID) [PMID 19766566]; EMC4 (BioGRID) [PMID 27342126]; EMD (BioGRID) [PMID 17620012]; ENKD1 (IntAct/BioGRID) [PMID 20936779, 36931259]; ENO1 (IntAct) [PMID 26184334]; ENTREP1 (IntAct/BioGRID) [PMID 28514442, 34927784]; EPB41 (BioGRID) [PMID 35271311]; EPB41L1 (BioGRID) [PMID 33961781]; EPB41L2 (IntAct/BioGRID) [PMID 36931259]; EPB41L3 (IntAct/BioGRID) [PMID 24366813, 33961781, 36931259]; EPN3 (IntAct/BioGRID) [PMID 31980649]; ERBB2 (IntAct) [PMID 36931259]; ERBB4 (IntAct) [PMID 36931259]; ERBIN (IntAct/BioGRID) [PMID 35271311, 36931259]; ERC1 (BioGRID) [PMID 35271311]; ERC2 (IntAct/BioGRID) [PMID 30021884]; ERRFI1 (IntAct/BioGRID) [PMID 24189400, 31980649, 33961781, 35271311]; ESR1 (IntAct/BioGRID) [PMID 31527615].
YWHAE interacts with ESR2 (BioGRID) [PMID 29509190]; ESYT1 (BioGRID) [PMID 35271311]; EXO1 (IntAct/BioGRID) [PMID 21533173, 22222486, 35271311, 36931259]; EXPH5 (IntAct/BioGRID) [PMID 36931259]; EZH2 (BioGRID) [PMID 27634302, 36517590]; FAF1 (BioGRID) [PMID 28443643]; FAM110A (BioGRID) [PMID 35271311]; FAM110B (IntAct/BioGRID) [PMID 35271311, 36931259]; FAM110C (IntAct/BioGRID) [PMID 31980649]; FAM117B (IntAct/BioGRID) [PMID 31980649, 36931259]; FAM124A (BioGRID) [PMID 33961781]; FAM131B (BioGRID) [PMID 17979178, 31980649, 36931259]; FAM13A (BioGRID) [PMID 35271311]; FAM13B (IntAct/BioGRID) [PMID 20936779]; FAM163A (IntAct/BioGRID) [PMID 28514442, 33961781]; FAM171A1 (IntAct/BioGRID) [PMID 36931259]; FAM53B (BioGRID) [PMID 33961781, 35271311]; FAM53C (IntAct/BioGRID) [PMID 17979178, 25416956, 35271311, 36931259]; FAM83B (IntAct/BioGRID) [PMID 35271311, 36931259]; FAM83G (BioGRID) [PMID 35271311]; FAM83H (IntAct/BioGRID) [PMID 36931259]; FAM86C1P (BioGRID) [PMID 33961781]; FAN1 (BioGRID) [PMID 20603015]; FANCD2 (BioGRID) [PMID 31180492]; FASTKD2 (BioGRID) [PMID 23472066].
YWHAE interacts with FBXO4 (IntAct/BioGRID) [PMID 21242966]; FBXO6 (BioGRID) [PMID 22268729]; FBXW11 (BioGRID) [PMID 25332235, 25900982]; FBXW7 (BioGRID) [PMID 33658012]; FERMT2 (BioGRID) [PMID 22863883]; FGD5 (BioGRID) [PMID 33762435]; FGD6 (IntAct/BioGRID) [PMID 35271311, 36931259]; FGF12 (BioGRID) [PMID 16260042]; FGF4 (BIND) [PMID 15494311]; FH (BioGRID) [PMID 31536960]; FHL1 (BioGRID) [PMID 28094252]; FHL2 (BioGRID) [PMID 28094252, 35831314]; FHL3 (BioGRID) [PMID 28094252]; FLG2 (IntAct) [PMID 26184334]; FLI1 (BIND) [PMID 15494311]; FLRT1 (BIND) [PMID 15494311]; FN1 (IntAct/BioGRID) [PMID 19738201]; FOSL1 (BIND) [PMID 15494311]; FOXK1 (IntAct/BioGRID) [PMID 36931259]; FOXO1 (IntAct/BioGRID) [PMID 35271311, 36931259, 36964488]; FOXO3 (IntAct/BioGRID) [PMID 17979178, 20562859, 26280018, 35271311, 36931259]; FOXO4 (IntAct) [PMID 36931259]; FRMD6 (IntAct/BioGRID) [PMID 28514442, 31980649, 35271311, 36931259]; FRYL (IntAct/BioGRID) [PMID 35271311, 36931259]; FSCN1 (IntAct) [PMID 20603015].
YWHAE interacts with FTH1 (BioGRID) [PMID 21988832]; FZR1 (BioGRID) [PMID 33306668]; G3BP1 (BioGRID) [PMID 23472066, 35831314]; G6PD (BioGRID) [PMID 22863883]; GAB1 (IntAct/BioGRID) [PMID 36931259]; GAB2 (IntAct/BioGRID) [PMID 19172738, 19608861, 33961781, 35271311, 36931259]; GABARAP (IntAct) [PMID 20562859]; GABARAPL1 (IntAct) [PMID 20562859]; GABARAPL2 (IntAct) [PMID 20562859]; GAL (BIND) [PMID 15494311]; GAN (IntAct) [PMID 36931259]; GAPDH (IntAct/BioGRID) [PMID 21900206, 27184079]; GAPVD1 (BioGRID) [PMID 35271311, 35831314]; GAREM1 (BioGRID) [PMID 33961781]; GARRE1 (IntAct/BioGRID) [PMID 36931259]; GBF1 (IntAct/BioGRID) [PMID 31519766, 35271311, 36931259]; GCC2 (BioGRID) [PMID 35271311]; GEM (IntAct/BioGRID) [PMID 30833792]; GIGYF1 (BioGRID) [PMID 35271311]; GIGYF2 (BioGRID) [PMID 35271311]; GLCCI1 (BioGRID) [PMID 35271311]; GLI1 (IntAct) [PMID 19996099]; GLI3 (IntAct) [PMID 19996099]; GNB1 (BioGRID) [PMID 36503900]; GOLGA3 (BioGRID) [PMID 23472066].
YWHAE interacts with GP1BA (IntAct) [PMID 19558434]; GPBP1 (IntAct/BioGRID) [PMID 36931259]; GPBP1L1 (BioGRID) [PMID 35271311]; GPC1 (BioGRID) [PMID 27576135]; GPRIN2 (IntAct/BioGRID/HPRD) [PMID 16189514]; GPSM3 (BioGRID) [PMID 33961781]; GRAP2 (IntAct/BioGRID/HPRD) [PMID 16189514]; GRB10 (IntAct/BioGRID) [PMID 15722337, 35271311, 36931259]; GRB2 (IntAct/BioGRID) [PMID 21706016, 31980649]; GRHPR (BioGRID) [PMID 27684187]; GRIP1 (IntAct/BioGRID) [PMID 35271311, 36931259]; GRK7 (IntAct) [PMID 36931259]; GRP (IntAct) [PMID 17965023]; GRPEL1 (BioGRID) [PMID 31536960]; GSK3A (IntAct/BioGRID) [PMID 36931259]; GSS (BioGRID) [PMID 22863883]; GSTA1 (IntAct/BioGRID) [PMID 21988832]; GSTM3 (BioGRID) [PMID 16260042]; GSTP1 (BIND) [PMID 15494311]; GTF2B (IntAct/HPRD) [PMID 10449590]; GTF2H1 (BIND) [PMID 15494311]; GTSE1 (IntAct/BioGRID) [PMID 36931259]; GUCA1B (BioGRID) [PMID 33961781]; H1-1 (BioGRID) [PMID 35831314]; H2AX (IntAct/BioGRID) [PMID 20000738].
YWHAE interacts with H3C1 (IntAct/BioGRID) [PMID 16246723, 19766566, 25330109]; H3C10 (IntAct/BioGRID) [PMID 16246723, 19766566, 25330109]; H3C11 (IntAct/BioGRID) [PMID 16246723, 19766566, 25330109]; H3C12 (IntAct/BioGRID) [PMID 16246723, 19766566, 25330109]; H3C2 (IntAct/BioGRID) [PMID 16246723, 19766566, 25330109]; H3C3 (IntAct/BioGRID) [PMID 16246723, 19766566, 25330109]; H3C4 (IntAct/BioGRID) [PMID 16246723, 19766566, 25330109]; H3C6 (IntAct/BioGRID) [PMID 16246723, 19766566, 25330109]; H3C7 (IntAct/BioGRID) [PMID 16246723, 19766566, 25330109]; H3C8 (IntAct/BioGRID) [PMID 16246723, 19766566, 25330109]; H4C1 (BioGRID) [PMID 19766566, 20462248]; H4C11 (BioGRID) [PMID 19766566, 20462248]; H4C12 (BioGRID) [PMID 19766566, 20462248]; H4C13 (BioGRID) [PMID 19766566, 20462248]; H4C14 (BioGRID) [PMID 19766566, 20462248]; H4C15 (BioGRID) [PMID 19766566, 20462248]; H4C16 (BioGRID) [PMID 19766566, 20462248]; H4C2 (BioGRID) [PMID 19766566, 20462248]; H4C3 (BioGRID) [PMID 19766566, 20462248]; H4C4 (BioGRID) [PMID 19766566, 20462248]; H4C5 (BioGRID) [PMID 19766566, 20462248]; H4C6 (BioGRID) [PMID 19766566, 20462248]; H4C8 (BioGRID) [PMID 19766566, 20462248]; H4C9 (BioGRID) [PMID 19766566, 20462248]; HAVCR1 (BioGRID) [PMID 29742433].
YWHAE interacts with HBB (BIND) [PMID 15494311]; HBE1 (BIND) [PMID 15494311]; HDAC1 (BioGRID) [PMID 23472066]; HDAC3 (IntAct) [PMID 21624135]; HDAC4 (IntAct/BioGRID/HPRD) [PMID 10869435, 11486037, 11504882, 17979178, 18045992, 19608861 and 7 more]; HDAC5 (IntAct/BioGRID/HPRD) [PMID 10737771, 10869435, 15572669, 21081666, 23752268, 24841198 and 1 more]; HDAC6 (BioGRID) [PMID 23472066, 35676659]; HDAC7 (IntAct/BioGRID) [PMID 17369396, 17979178, 20224040, 23752268]; HDAC9 (IntAct/BioGRID) [PMID 15166223, 20936779]; HDGF (BioGRID) [PMID 35831314]; HDLBP (BioGRID) [PMID 36244648]; HDX (BioGRID) [PMID 20462248]; HECTD1 (BioGRID) [PMID 33711283, 35271311]; HEXA (BioGRID) [PMID 31536960]; HEXIM1 (BioGRID) [PMID 29845934]; HIBADH (BioGRID) [PMID 31536960]; HIPK4 (IntAct) [PMID 36931259]; HIVEP1 (BioGRID) [PMID 35271311]; HIVEP2 (IntAct/BioGRID) [PMID 20936779]; HIVEP3 (IntAct) [PMID 34341191]; HJURP (IntAct/BioGRID) [PMID 36931259]; HLA-DRA (BioGRID) [PMID 20458337]; HLA-DRB1 (BioGRID) [PMID 20458337]; HLA-DRB3 (BioGRID) [PMID 20458337]; HLA-DRB4 (BioGRID) [PMID 20458337].
YWHAE interacts with HLA-DRB5 (BioGRID) [PMID 20458337]; HMGA1 (BioGRID) [PMID 35831314]; HNF1A (BioGRID) [PMID 18160415]; HNRNPA1 (IntAct/BioGRID) [PMID 25324306, 26184334]; HNRNPA2B1 (IntAct/BioGRID) [PMID 20462248, 26184334]; HNRNPA3 (IntAct/BioGRID) [PMID 20462248, 26184334]; HNRNPC (BioGRID) [PMID 16260042, 20462248]; HNRNPH1 (BioGRID) [PMID 26760575]; HNRNPK (BioGRID) [PMID 35831314]; HNRNPL (BioGRID) [PMID 26344197, 28611215, 35831314]; HNRNPU (BioGRID) [PMID 35831314]; HNRNPUL1 (IntAct/BioGRID) [PMID 36931259]; HPCAL1 (BioGRID) [PMID 35271311]; HSF1 (IntAct/HPRD) [PMID 12917326, 15364926]; HSP90AA1 (BioGRID/HPRD) [PMID 11912194, 31273033, 31536960, 35831314]; HSP90AB1 (BioGRID) [PMID 20462248, 35831314]; HSPA1A (BioGRID/HPRD) [PMID 11912194, 16306228, 17979178]; HSPA1B (BioGRID/HPRD) [PMID 11912194, 16306228, 17979178]; HSPA4 (BioGRID) [PMID 35831314]; HSPA7 (BioGRID) [PMID 17979178]; HSPA8 (BioGRID) [PMID 17979178, 32687490]; HSPB1 (IntAct/BioGRID) [PMID 25277244]; HUWE1 (BioGRID) [PMID 25147182]; HYCC1 (BioGRID) [PMID 35271311]; IARS2 (BioGRID) [PMID 31536960].
YWHAE interacts with IFNAR1 (BioGRID) [PMID 24075985]; IGF1R (BIND/IntAct/BioGRID/HPRD) [PMID 9111084, 27684187, 36931259]; IGF2 (BIND) [PMID 15494311]; IGF2-AS (BIND) [PMID 15494311]; IGF2BP3 (BioGRID) [PMID 35031058]; IKBKE (IntAct) [PMID 36931259]; IL18BP (HPRD) [PMID 9452471]; IL1B (BioGRID) [PMID 32597834]; IL7R (BioGRID) [PMID 23151878]; ILF2 (BioGRID) [PMID 20462248]; ILF3 (BioGRID) [PMID 35831314]; ILK (IntAct) [PMID 36931259]; INA (IntAct) [PMID 36931259]; ING1 (IntAct/BioGRID/HPRD) [PMID 16581770]; INPP5E (IntAct/BioGRID) [PMID 27173435, 35271311, 36931259]; INPP5F (IntAct/BioGRID) [PMID 36931259]; INS (BioGRID) [PMID 32457219]; INSIG1 (BioGRID) [PMID 32322062]; IPO8 (BioGRID) [PMID 20462248, 23472066]; IPO9 (BioGRID) [PMID 35271311]; IQGAP1 (BioGRID) [PMID 35831314]; IQSEC2 (BioGRID) [PMID 35271311]; IRAG2 (IntAct/BioGRID) [PMID 20936779]; IRS1 (BIND/IntAct/BioGRID/HPRD) [PMID 9111084, 9312143, 30240640, 36931259]; IRS2 (IntAct/BioGRID/HPRD) [PMID 9312143, 17979178, 36931259].
YWHAE interacts with IRS4 (IntAct/BioGRID/HPRD) [PMID 11912194, 25036637, 36931259]; ISCU (IntAct/BioGRID) [PMID 35271311, 36931259]; ISOC1 (BioGRID) [PMID 22863883]; ITFG1 (BioGRID) [PMID 25437307]; ITGA4 (BioGRID) [PMID 22623428]; ITK (IntAct) [PMID 36931259]; ITPRID2 (IntAct/BioGRID) [PMID 20936779, 35271311, 36931259]; IVNS1ABP (IntAct/BioGRID) [PMID 23472066, 36931259]; JAK1 (BioGRID) [PMID 23472066]; JAK2 (BioGRID) [PMID 36736316]; JAKMIP1 (BioGRID) [PMID 35271311]; JCAD (IntAct/BioGRID) [PMID 36931259]; JUN (IntAct) [PMID 25609649]; JUP (BioGRID) [PMID 27684187]; KANK1 (IntAct/BioGRID) [PMID 18458160, 31980649]; KANK2 (IntAct/BioGRID) [PMID 31980649]; KAT6A (BioGRID) [PMID 36180891]; KAT8 (BioGRID) [PMID 19766566]; KCNA7 (IntAct) [PMID 36931259]; KCNH2 (BioGRID/HPRD) [PMID 11953308]; KCNK15 (HPRD) [PMID 12433946]; KCNK3 (IntAct/HPRD) [PMID 12433946, 36012204]; KCNK9 (HPRD) [PMID 12433946]; KCNQ5 (IntAct/BioGRID) [PMID 36931259]; KCTD15 (BioGRID) [PMID 29665387].
YWHAE interacts with KCTD8 (IntAct) [PMID 36931259]; KCTD9 (BioGRID) [PMID 36055981]; KDM5B (IntAct/BioGRID) [PMID 36931259]; KIAA0232 (IntAct/BioGRID) [PMID 20936779, 36931259]; KIAA0930 (IntAct/BioGRID) [PMID 19608861, 26186194, 28514442, 33961781, 35271311, 36931259]; KIAA1549 (BioGRID) [PMID 17979178, 27034005, 27684187, 28514442, 31980649, 32707033 and 3 more]; KIAA1671 (IntAct/BioGRID) [PMID 36931259]; KIF13B (BioGRID) [PMID 35271311]; KIF14 (IntAct/BioGRID) [PMID 31586073, 36931259]; KIF1B (IntAct/BioGRID) [PMID 17979178, 29395067, 35271311, 36931259]; KIF1C (IntAct/BioGRID/HPRD) [PMID 10559254, 17979178, 19608861, 21988832, 30217970, 35271311 and 1 more]; KIF23 (IntAct/BioGRID) [PMID 17979178, 31586073, 35271311, 36931259]; KIF26B (IntAct/BioGRID) [PMID 36931259]; KIF5A (BioGRID) [PMID 35271311]; KIF5B (IntAct/BioGRID) [PMID 17979178, 35271311, 36931259]; KLC1 (IntAct/BioGRID) [PMID 17979178, 35271311, 36931259]; KLC2 (IntAct/BioGRID) [PMID 17979178, 35271311, 36931259]; KLC3 (IntAct/BioGRID) [PMID 17979178, 33961781, 35271311, 36931259]; KLC4 (IntAct/BioGRID) [PMID 17979178, 30217970, 35271311, 36931259]; KMT2A (IntAct/BioGRID) [PMID 36931259]; KPNA4 (IntAct) [PMID 22810585]; KPNB1 (BioGRID) [PMID 20462248, 23472066]; KRAS (BioGRID) [PMID 27684187, 34079125, 35271311]; KRT18 (IntAct/BioGRID/HPRD) [PMID 9524113, 36931259]; KRT77 (BioGRID) [PMID 36931259].
YWHAE interacts with KRT8 (IntAct/BioGRID) [PMID 34079125, 36931259]; KSR1 (IntAct/BioGRID) [PMID 17979178, 35271311, 36931259]; KSR2 (IntAct/BioGRID) [PMID 32707033, 33961781]; L1TD1 (IntAct) [PMID 25702638]; LARP1 (IntAct/BioGRID) [PMID 17979178, 19608861, 35271311, 36931259]; LATS1 (IntAct/DIP/BioGRID) [PMID 25751139, 36931259]; LATS2 (DIP) [PMID 25751139]; LBR (BioGRID) [PMID 35271311]; LCA5 (IntAct/BioGRID) [PMID 26638075]; LCK (IntAct) [PMID 36931259]; LCOR (IntAct) [PMID 35914814]; LCP2 (BioGRID) [PMID 16260042]; LDHB (BioGRID) [PMID 31536960]; LGALS8 (BioGRID) [PMID 34225486]; LGALS9 (BioGRID) [PMID 31995728]; LIMA1 (IntAct/BioGRID) [PMID 17979178, 36931259]; LIMK1 (IntAct) [PMID 36931259]; LIMK2 (IntAct) [PMID 36931259]; LMNB1 (BioGRID) [PMID 35831314]; LMO1 (BIND/BioGRID) [PMID 15494311, 28094252]; LMO2 (BioGRID) [PMID 28094252]; LMO3 (BioGRID) [PMID 28094252]; LMO7 (IntAct/BioGRID) [PMID 17979178, 23472066, 35271311, 36931259]; LNP1 (BioGRID) [PMID 33961781]; LOXL2 (BioGRID) [PMID 31409639].
YWHAE interacts with LPIN1 (IntAct/BioGRID) [PMID 31980649]; LPIN2 (BioGRID) [PMID 35271311]; LPIN3 (IntAct/BioGRID) [PMID 35271311, 36931259]; LRBA (BioGRID) [PMID 35831314]; LRCH1 (IntAct/BioGRID) [PMID 31980649, 35271311]; LRFN4 (IntAct) [PMID 22677168]; LRRFIP2 (BioGRID) [PMID 23472066]; LRRK2 (IntAct/BioGRID) [PMID 20642453, 23075850, 24687852, 24725412, 24947832, 31046837]; LSM12 (IntAct) [PMID 26184334]; LSM2 (BioGRID) [PMID 35831314]; LSR (IntAct/BioGRID) [PMID 17979178, 31980649, 36931259]; LTBP1 (BioGRID) [PMID 23472066]; LUZP1 (IntAct/BioGRID) [PMID 36931259]; LYST (IntAct/BioGRID) [PMID 36931259]; MACC1 (BioGRID) [PMID 33961781]; MACF1 (IntAct/BioGRID) [PMID 26344197, 35271311, 36931259]; MACIR (IntAct/BioGRID) [PMID 35271311, 36931259]; MAGEB4 (BioGRID) [PMID 16260042]; MAML2 (BioGRID) [PMID 17979178, 35271311, 36931259]; MAP1LC3B (BioGRID) [PMID 33545068]; MAP2K1 (IntAct/BioGRID) [PMID 17979178, 31980649, 35271311, 35831314]; MAP2K2 (IntAct/BioGRID) [PMID 32707033, 35271311, 35831314]; MAP2K7 (IntAct) [PMID 36931259]; MAP3K1 (IntAct/BioGRID) [PMID 9452471, 14743216, 35271311]; MAP3K10 (IntAct/BioGRID/HPRD) [PMID 9427749, 36931259].
YWHAE interacts with MAP3K14 (IntAct) [PMID 36931259]; MAP3K15 (IntAct/BioGRID) [PMID 31980649]; MAP3K2 (IntAct/BioGRID) [PMID 9452471, 17979178, 26496610, 32707033, 35271311, 36736316 and 1 more]; MAP3K20 (IntAct/BioGRID) [PMID 35271311, 36931259]; MAP3K21 (IntAct/BioGRID) [PMID 32707033, 35271311, 36931259]; MAP3K3 (IntAct/DIP/BioGRID/HPRD) [PMID 9452471, 12392720, 14743216, 16407301, 35271311, 36736316 and 1 more]; MAP3K5 (IntAct/BioGRID/HPRD) [PMID 15023544, 31980649, 35271311]; MAP3K6 (IntAct) [PMID 36931259]; MAP3K7 (BioGRID) [PMID 20462248, 23472066]; MAP3K9 (IntAct/BioGRID) [PMID 36931259]; MAP4K1 (IntAct) [PMID 36931259]; MAP4K4 (IntAct) [PMID 36931259]; MAP7 (IntAct/BioGRID) [PMID 36931259]; MAP7D1 (IntAct/BioGRID) [PMID 35271311, 36931259]; MAP7D3 (IntAct/BioGRID) [PMID 36931259]; MAPK14 (BioGRID) [PMID 26344197]; MAPK4 (IntAct) [PMID 36931259]; MAPK7 (BioGRID) [PMID 14679215, 23428871]; MAPKAP1 (IntAct/BioGRID) [PMID 36931259]; MAPT (IntAct/BioGRID) [PMID 26269332, 28575131, 29382714, 29659825, 35063084]; MARK1 (IntAct/BioGRID/HPRD) [PMID 16306228, 35271311, 36736316]; MARK2 (IntAct/BioGRID/HPRD) [PMID 16306228, 16968750, 17979178, 32707033, 35271311, 35831314 and 2 more]; MARK3 (IntAct/BioGRID/HPRD) [PMID 16306228, 16968750, 17979178, 20642453, 29089450, 32707033 and 3 more]; MARK4 (IntAct/BioGRID/HPRD) [PMID 16306228, 35271311]; MAST1 (IntAct/BioGRID) [PMID 25852190, 35271311].
YWHAE interacts with MAST2 (IntAct/BioGRID) [PMID 17979178, 35271311, 36931259]; MAST3 (BioGRID) [PMID 17979178, 35271311]; MAST4 (BioGRID) [PMID 35271311]; MATK (IntAct) [PMID 36931259]; MATR3 (IntAct/BioGRID) [PMID 23472066, 36931259]; MBD6 (BioGRID) [PMID 36180891]; MCC (BioGRID) [PMID 35271311]; MCFD2 (BioGRID) [PMID 26344197]; MCM10 (BioGRID) [PMID 16260042]; MCM2 (BioGRID) [PMID 25963833]; MCTS1 (BioGRID) [PMID 22863883]; MDM4 (IntAct/BioGRID/HPRD) [PMID 16227609, 16511560, 18356162, 29523541, 36931259]; MELK (IntAct/BioGRID) [PMID 35271311, 36931259]; MEN1 (BIND) [PMID 15494311]; MEPCE (BioGRID) [PMID 29845934]; MERTK (BioGRID) [PMID 36736316]; METAP2 (BioGRID) [PMID 16260042]; MEX3B (IntAct/BioGRID) [PMID 18779327, 32460013, 36931259]; MEX3C (IntAct/BioGRID) [PMID 22863774, 28982131, 32460013, 36931259]; MGA (BioGRID) [PMID 23472066]; MICALL1 (BioGRID) [PMID 35271311]; MIEF1 (IntAct/BioGRID) [PMID 36931259]; MIIP (IntAct/BioGRID) [PMID 33961781, 35271311, 36931259]; MINK1 (IntAct/BioGRID) [PMID 36931259]; MIS12 (BioGRID) [PMID 35271311].